# postsynapse

Organism: Drosophila melanogaster
Source: FlyBase phenotype annotations (phenotypic class, or the anatomical structure affected)

Genes whose perturbation gives this phenotype (1):
- iPLA2-VIA (calcium-independent phospholipase A2 VIA): iPLA2-VIA<Δ174> (adult stage, progressive) PMID:29909971
